Gene set: TG(14:1(9Z)/20:4(8Z,11Z,14Z,17Z)/20:3(5Z,8Z,11Z))
Species: Homo sapiens
Database: Harmonizome dataset HMDB Metabolites of Enzymes
Link: http://www.hmdb.ca/metabolites/HMDB48304
Set type: metabolite
Association: protein-metabolite associations by manual literature curation
Measurement: association by literature curation

Genes (34):
MGLL APOC3 PNPLA4 LIPF MOGAT1 APOA4 CPT1A MOGAT3 CES1 MTTP LIPC APOA5 APOE CPT2 CD36 CEL CPT1B PLB1 DGAT1 PNPLA3 PNLIPRP2 LPL LIPA APOA1 SLC27A1
CETP LIPE PNLIPRP1 P4HB MOGAT2 DGAT2 PNLIP LIPG APOB
